Organism: Homo sapiens
Source: miEAA, GO Annotations indirect mature

microRNAs (122):
- hsa-miR-103a-3p
- hsa-miR-124-3p
- hsa-miR-1277-5p
- hsa-miR-132-3p
- hsa-miR-146a-5p
- hsa-miR-146b-5p
- hsa-miR-149-5p
- hsa-miR-15a-5p
- hsa-miR-15b-5p
- hsa-miR-16-5p
- hsa-miR-185-5p
- hsa-miR-1908-5p
- hsa-miR-190a-3p
- hsa-miR-1911-3p
- hsa-miR-195-5p
- hsa-miR-197-5p
- hsa-miR-200a-5p
- hsa-miR-200b-5p
- hsa-miR-223-5p
- hsa-miR-25-5p
- hsa-miR-26b-5p
- hsa-miR-3132
- hsa-miR-3136-5p
- hsa-miR-3150b-3p
- hsa-miR-3170
- hsa-miR-335-5p
- hsa-miR-342-3p
- hsa-miR-342-5p
- hsa-miR-3529-5p
- hsa-miR-3614-5p
- hsa-miR-3671
- hsa-miR-369-3p
- hsa-miR-3692-5p
- hsa-miR-374a-5p
- hsa-miR-374b-5p
- hsa-miR-377-3p
- hsa-miR-377-5p
- hsa-miR-379-5p
- hsa-miR-3912-5p
- hsa-miR-3924
- hsa-miR-3942-5p
- hsa-miR-410-3p
- hsa-miR-424-5p
- hsa-miR-4251
- hsa-miR-4253
- hsa-miR-4279
- hsa-miR-4293
- hsa-miR-4306
- hsa-miR-4324
- hsa-miR-4325
- hsa-miR-4329
- hsa-miR-4436a
- hsa-miR-4439
- hsa-miR-4466
- hsa-miR-4513
- hsa-miR-4524a-5p
- hsa-miR-4524b-5p
- hsa-miR-4644
- hsa-miR-4664-5p
- hsa-miR-4668-5p
- hsa-miR-4703-5p
- hsa-miR-4730
- hsa-miR-4740-5p
- hsa-miR-4768-5p
- hsa-miR-4773
- hsa-miR-4784
- hsa-miR-488-3p
- hsa-miR-488-5p
- hsa-miR-497-5p
- hsa-miR-5000-3p
- hsa-miR-501-3p
- hsa-miR-5011-5p
- hsa-miR-502-3p
- hsa-miR-503-5p
- hsa-miR-5090
- hsa-miR-511-3p
- hsa-miR-5188
- hsa-miR-5572
- hsa-miR-5580-3p
- hsa-miR-5580-5p
- hsa-miR-562
- hsa-miR-5692b
- hsa-miR-5692c
- hsa-miR-5697
- hsa-miR-5739
- hsa-miR-574-5p
- hsa-miR-589-3p
- hsa-miR-589-5p
- hsa-miR-607
- hsa-miR-6086
- hsa-miR-646
- hsa-miR-6502-3p
- hsa-miR-655-5p
- hsa-miR-663a
- hsa-miR-6731-5p
- hsa-miR-6737-5p
- hsa-miR-675-5p
- hsa-miR-6758-3p
- hsa-miR-6758-5p
- hsa-miR-6760-5p
- hsa-miR-6775-5p
- hsa-miR-6786-3p
- hsa-miR-6787-5p
- hsa-miR-6809-3p
- hsa-miR-6812-5p
- hsa-miR-6819-5p
- hsa-miR-6826-5p
- hsa-miR-6833-3p
- hsa-miR-6838-5p
- hsa-miR-6850-5p
- hsa-miR-6855-3p
- hsa-miR-6855-5p
- hsa-miR-6856-5p
- hsa-miR-6857-3p
- hsa-miR-6862-5p
- hsa-miR-6867-5p
- hsa-miR-6873-3p
- hsa-miR-6881-5p
- hsa-miR-7153-5p
- hsa-miR-7162-3p
- hsa-miR-744-5p
- hsa-miR-8085

microRNA set: oxidoreductase activity, acting on paired donors, with incorporation or reduction of molecular oxygen, NAD(P)H as one donor, and incorporation of one atom of oxygen (GO:0016709)
